Organism: Homo sapiens
Source: Harmonizome dataset CCLE Cell Line Gene CNV Profiles
Set type: cell line
Association: gene-cell line associations by copy number variation of gene across cell lines
Measurement: copy number variation by microarray

High copy number (184):
ACSM1, SPAG16, KIAA1210, LAMP1, GRTP1, CUL4A, DCUN1D2, ADPRHL1, MCF2L-AS1, PROZ, F7, F10, TUBGCP3, SPACA7, SLC9D1, PCID2, BUB1, SOX1, ATP11AUN, PCCA-AS1, TMTC4, TEX29, ADAM28, GGACT, VAV3,
ING1, RNU6-53P, MIR2681, MIR4705, ITGBL1, METTL21C, TPP2, PRECSIT, ANKRD10, ARHGEF7, ABHD13, ARGLU1-DT, ZIC2, ZIC5, ARGLU1, EFNB2, PCCA, LINC00460, SLIT2, RGPD4, LINC00443, RAP2A, MBNL2, NALCN-AS1, NAXD,
CARS2, DAOA, DAOA-AS1, RAB20, COL4A2-AS1, LIG4, LINC00343, COL4A2, FGF14-IT1, FGF14-AS2, METTL21EP, ERCC5, BIVM-ERCC5, BIVM, LRTM3, TEX30, POGLUT2, SLC10A2, CLYBL, RNF113B, MIR3170, IRS2, ARHGAP11B, MIR548AS, GPR183,
GPR18, TAS2R30, TNFSF13B, LINC00359, OXGR1, MYO16-AS1, STK24, IPO5, SLC15A1, COL4A1, MYO16, GPR180, GLOD4, MIR4306, FKSG29, MIR623, UBAC2-AS1, UBAC2, PML, LINC01194, DNAJC15, D2HGDH, CLDN10-AS1, DCT, TGDS,
LCLAT1, NALF1, SOX21, NALCN, GPC6-AS2, HS6ST3, UGGT2, DZIP1, DOCK9, CLDN10, ABCC4, FAM66A, TAS2R46, FGF14, GAL3ST2, FARP1, DNAJC3, LINC00559, GPC5-AS1, SPATA45, MCF2L, PTPRN2, TM9SF2, MIR622, IGSF9B,
SLC2A3, SLC2A14, LINC00410, NAALADL2, THSD7B, RPTOR, SV2C, LINC00379, MIR19B1, MIR18A, MIR17, MIR19A, MIR17HG, MIR92A1, MIR20A, GPC5, PDPR, GOLGA6L9, RPS17, KIF21A, UBE2Q2P2, C1QTNF9, SPATA13-AS1, MIR2276, SPATA13,
PARP4, ATP12A, NUDT15, ATP11A, AMER2, LINC00424, DEFT1P2, DEFT1P, ZDHHC20, MICU2, SUCLA2, SKA3, SAP18, MRPL57, SACS, MIPEPP3, RNU6-67P, ITM2B, C1QTNF9B, PCOTH, SGCG, SHISA2, RB1-DT, RNF6, PABPC3,
MIPEP, DDX12P, TNFRSF19, CDK8, FGF9, TPTE2P1, LINC00327, MED4-AS1, MED4

Low copy number (39):
RUNDC1 WBP1L PPM1H DCPS CTDSP2 LOC441601 PLXDC1 ARHGAP23 LURAP1L WASHC2C AGAP4 GRAPL LINC00571 IL1RAPL2 TACR3 LPO TACR1 MPO TSPOAP1 SMIM35 UGT2B15 MIR5009 GUSBP1 MAP3K13 EYA4
NLRP2 TENM2 DCDC2 TUBB8 LOC100272216 GTF2H2C GTF2H2C_2 HLA-H MAG GUSBP3 TRIM16 RAPGEF6 NPAS3 COL22A1

Gene set: PL21
cell line derived from haematopoietic_and_lymphoid_tissue (Cancer Cell Line Encyclopedia)
